GO term: glutamate-cysteine ligase catalytic subunit binding
Species: Canis lupus familiaris
Database: Gene Ontology annotations
Description: Binding to the catalytic subunit of glutamate-cysteine ligase.
Identifier: GO:0035226
Parent terms: is a enzyme binding
Aspect: molecular function
Evidence codes: IEA electronic annotation

Genes annotated directly (1):
- GCLM (glutamate-cysteine ligase modifier subunit): enables, IEA
